Organism: Homo sapiens
Source: Harmonizome dataset HMDB Metabolites of Enzymes
Set type: metabolite
Association: protein-metabolite associations by manual literature curation
Measurement: association by literature curation

Genes (34):
APOA1, APOA4, APOA5, APOB, APOC3, APOE, CD36, CEL, CES1, CETP, CPT1A, CPT1B, CPT2, DGAT1, DGAT2, LIPA, LIPC, LIPE, LIPF, LIPG, LPL, MGLL, MOGAT1, MOGAT2, MOGAT3,
MTTP, P4HB, PLB1, PNLIP, PNLIPRP1, PNLIPRP2, PNPLA3, PNPLA4, SLC27A1

Gene set: TG(22:4(7Z,10Z,13Z,16Z)/18:2(9Z,12Z)/20:5(5Z,8Z,11Z,14Z,17Z))
Link: http://www.hmdb.ca/metabolites/HMDB54780
